Stomach carcinoma
Homo sapiens, Enrichr library Rare Diseases AutoRIF Gene Lists

Set type: genes associated with a disease
Resource: https://amp.pharm.mssm.edu/geneshot/

Genes (104):
ABCB1, AFP, AKT1, ANG, APC, ARID1A, ATM, BAD, BAX, BCL2, BID, BIRC5, BRAF, CASP3, CASP8, CCK, CCNB1, CCND1, CD274, CD34, CD4, CD44, CD68, CDH1, CDKN1A,
CDKN1B, CDKN2A, CDX2, CEACAM5, CGA, CRP, CTNNB1, CXCL12, CXCR4, DNMT1, E2F1, EGF, EGFR, EPCAM, ERBB2, ERCC1, ESD, FAP, FAS, FGFR2, FOXP3, GAN, GCA, GNAS, GPI,
GSC, HGD, HGF, HIF1A, HP, IL10, IL1B, KIT, KRAS, KY, LGR5, MDM2, MKI67, MLH1, MMP2, MMP9, MSH2, MTOR, MUC1, MUC2, MUC5AC, MUC6, MVD, MYC, NODAL,
NOTCH1, PCNA, PDCD1, PGC, PIK3CA, PMS2, POLE, POR, PTEN, PTGS2, REN, RHO, RHOA, RUNX3, SALL4, SMAD4, SOX2, SRC, STAT3, TCF3, TG, TGFB1, TLR4, TNF, TP53,
TWIST1, VEGFA, VEGFC, VIP
